Organism: Mus musculus
Source: Enrichr library MGI Mammalian Phenotype Level 4 2024
Set type: genes associated with a phenotype
Resource: http://www.informatics.jax.org/

Genes (13):
- Bmal1 (basic helix-loop-helix ARNT like 1)
- Clock (clock circadian regulator)
- Zfhx3 (zinc finger homeobox 3)
- Adcyap1 (adenylate cyclase activating polypeptide 1)
- Opn4 (opsin 4 (melanopsin))
- Prokr2 (prokineticin receptor 2)
- Creb1 (cAMP responsive element binding protein 1)
- Ncam1 (neural cell adhesion molecule 1)
- Per1 (period circadian clock 1)
- Mc4r (melanocortin 4 receptor)
- Id2 (inhibitor of DNA binding 2)
- Vip (vasoactive intestinal polypeptide)
- Phlpp1 (PH domain and leucine rich repeat protein phosphatase 1)

Gene list: Abnormal Circadian Behavior Phase MP:0020473
